Gene list: PMC9886283-Table1.XLSX-target Module Dn symbol-Unnamed 12
Species: Homo sapiens
Database: Enrichr library Rummagene signatures
Study: PMC9886283
Set type: gene sets mined from supplementary tables of open-access papers
Resource: https://rummagene.com/

Labelled down (1963):
A2M, AARS1, AATF, ABCB1, ABCF3, ABHD14A, ABITRAM, ABL1, ABT1, ACAT2, ACBD3, ACBD4, ACD, ACKR3, ACLY, ACOT9, ACSBG1, ACSL3, ACTB, ACTN1, ACTR1B, ACVR1, ADAM10, ADAM17, ADAM9,
ADAMTS1, ADCY6, ADCY8, ADD2, ADD3, ADGRA3, ADGRE2, ADGRE5, ADH5, ADI1, ADO, ADTRP, AFF4, AFG3L2, AGO2, AK1, AKAP12, AKR1B1, AKR1B10, AKR1B15, AKR7A2, AKR7A3, AKR7L, AKT1, ALAS1,
ALDH18A1, ALDH1B1, ALDH7A1, ALDOA, ALDOB, ALDOC, ALOXE3, ALPK1, AMD1, AMDHD2, AMZ2, ANAPC5, ANKMY2, ANKRD2, ANKRD26, ANKRD28, ANKRD46, ANO10, ANP32B, ANXA7, AP1B1, AP3D1, APEX1, APLP2, APOO,
APPBP2, AQP1, ARF1, ARF5, ARFIP2, ARG2, ARHGAP1, ARHGAP45, ARHGEF10L, ARHGEF12, ARHGEF2, ARID1A, ARID3B, ARID4B, ARID5A, ARIH2, ARL2, ARL4C, ARL6IP1, ARMCX5, ARNT2, ARPC1B, ARPC3, ARPC5, ARPP19,
ARSA, ASB9, ASCC1, ASCC3, ASF1B, ASH2L, ASNSD1, ASPA, ASPH, ASPHD1, ASPM, ASS1, ATF1, ATF4, ATF5, ATF6, ATF6B, ATG9A, ATMIN, ATOSB, ATP11A, ATP1B1, ATP5F1C, ATP5F1E, ATP5F1EP2,
ATP5MC2, ATP5MG, ATP5MGL, ATP5PB, ATP6AP1, ATP6V0A2, ATP6V0B, ATP6V0E1, ATP6V1D, ATP6V1E1, ATP7A, ATXN2L, AURKA, AVPR1A, AZGP1, AZIN1, B3GNT3, B4GAT1, BACE1, BACE2, BACH1, BANF1, BASP1, BAX, BCKDK,
BCL2L14, BCL2L2, BCL7B, BCL9, BCOR, BDH1, BECN1, BICD1, BID, BIK, BIN1, BIN2, BIRC5, BLCAP, BLMH, BLTP2, BNIP3L, BPHL, BRCC3, BRD1, BRD3, BRINP2, BRIP1, BRIX1, BRWD1,
BSDC1, BTBD8, BUB1, BUB1B, BYSL, BZW1, C1QTNF1, C2CD5, C6, CA11, CA14, CA5B, CA6, CAB39, CAB39L, CACNA1C, CACNA1I, CACNA2D1, CADPS2, CALU, CAMK1D, CAMK4, CAMLG, CAMSAP2, CANT1,
CAPN15, CARS1, CASC3, CAST, CAT, CBFA2T3, CBLC, CBX5, CBX7, CCDC85B, CCDC86, CCDC88C, CCDC90B, CCL11, CCL13, CCL15, CCL23, CCL8, CCNA2, CCNB1, CCNB1IP1, CCNB2, CCND1, CCND3, CCNF,
CCNG2, CCNH, CCNI, CCNT2, CCR5, CCSER2, CCT2, CCT4, CCT7, CD164, CD226, CD302, CD320, CD40, CD44, CD68, CDC123, CDC20, CDC23, CDC25A, CDC25B, CDC34, CDC42BPA, CDC45, CDC6,
CDC7, CDCA3, CDCA4, CDCA8, CDH13, CDH15, CDH6, CDHR1, CDIP1, CDK1, CDK4, CDK7, CDKL3, CDKN3, CDO1, CDR2, CEBPB, CEMIP2, CENPF, CENPT, CENPU, CEP112, CEP131, CEP162, CEP55,
CEP72, CEP85, CES2, CFAP20, CFAP44, CFD, CHD5, CHD7, CHD9, CHEK1, CHEK2, CHERP, CHI3L1, CHIC2, CHMP1A, CHMP6, CHPT1, CHRDL1, CHST10, CIC, CIRBP, CIRSR, CISH, CKAP5, CKB,
CLCN7, CLDN8, CLEC10A, CLEC5A, CLIC1, CLIC4, CLIP2, CLIP3, CLK2, CLP1, CLSTN1, CLTA, CLTB, CLTC, CLU, CLUH, CMKLR1, CMTR1, CNDP2, CNGA1, CNIH1, CNKSR1, CNNM4, CNOT1, CNR2,
CNTNAP1, COASY, COG2, COG7, COL4A1, COL7A1, COL8A2, COL9A1, COLGALT1, COLQ, COMMD4, COMMD9, COPB2, COPS2, COQ6, COTL1, COX11, COX5B, COX7A1, COX8A, COXFA4, CPD, CPE, CPNE3, CPNE7,
CPTP, CRABP2, CRB1, CREB1, CRK, CRLF1, CRLF3, CROCC, CRTAP, CRTC1, CRYZ, CSE1L, CSGALNACT1, CSK, CSNK1A1, CSPG4, CSPP1, CSRNP2, CSRNP3, CSRP1, CST3, CSTF2T, CTNNA2, CTNNAL1, CTNND1,
CTNND2, CTNS, CTR9, CTSD, CTSF, CWC25, CXADR, CXCL1, CXCL2, CXCL3, CXCL9, CYB5R1, CYB5R2, CYCS, CYP26B1, CYP4F11, CYP4F12, CYP4F2, CYP51A1, CYTH2, CYTH4, DAG1, DAGLA, DALRD3, DAPP1,
DAZAP2, DBF4, DBT, DCHS1, DCK, DCTD, DCTN3, DDIT4, DDX11, DDX11L8, DDX12P, DDX23, DDX46, DDX47, DDX49, DDX50, DEDD, DEK, DENND4B, DEPP1, DFFA, DGCR8, DGUOK, DHCR24, DHCR7,
DHX38, DHX8, DHX9, DIAPH2, DIMT1, DIPK1A, DIPK2B, DIS3, DLD, DLG4, DLGAP5, DNAH17, DNAH7, DNAI4, DNAJA3, DNAJB6, DNAJC28, DNAJC9, DNASE2, DNM1L, DNM2, DNMT1, DNMT3A, DPH2, DPH5,
DPYSL2, DRAP1, DRC11, DRC8, DSG2, DTX3, DTYMK, DUSP11, DUSP14, DUSP3, DUT, DYM, DYNC2H1, DYNLL1, DYNLT3, DYRK1B, DYSF, DZIP1, DZIP3, E2F4, EBNA1BP2, EBP, ECD, ECH1, ECHDC1,
ECHS1, ECM1, ECPAS, ECSIT, EDF1, EDN1, EEF1A1, EEF1A1P5, EEF1B2, EFCAB14, EFNB1, EFR3B, EIF1, EIF2S2, EIF3D, EIF3E, EIF3I, EIF3J, EIF4A3, EIF4B, EIF4EBP1, EIF5, EIF5A2, ELAC2, ELAVL1,
ELAVL4, ELK1, ELK3, ELOC, ELOVL1, ELP1, ELP4, EML3, EML4, EN1, ENO1, ENOPH1, ENTPD1, ENTREP1, ENTREP3, EPB41L2, EPB41L5, EPHB1, EPN2, EPRS1, EPS8, ERC1, ERC2, ERCC5, ERICH1,
ERN1, ERO1A, ERP29, ESPL1, ESR2, ESRRG, ETFB, ETS1, ETV6, EVL, EXOC5, EXOSC4, EXT1, EYA3, EZH2, F12, F8, FABP5, FABP5P3, FABP7, FADS1, FAM110B, FAM131A, FAM20B, FAM216A,
FAM222B, FAM3A, FAM50A, FAM53B, FAS, FASN, FASTK, FASTKD5, FAT1, FBL, FBLN5, FBN2, FBXL14, FBXO21, FBXO7, FCGR2A, FCGR2B, FCGR2C, FCGRT, FCRL2, FDFT1, FEZ2, FEZF2, FGF12, FGF9,
FGFR2, FHL2, FIBP, FIS1, FJX1, FKBP1A, FKBP1C, FKBP3, FKBP4, FKBP9, FLNA, FLOT1, FLT3LG, FMO1, FOLR2, FOLR3, FOSL2, FOXD2, FOXJ2, FOXK2, FOXM1, FOXN1, FOXN3, FOXO3, FPR2,
FPR3, FRAT1, FRMPD1, FRS2, FRYL, FTSJ3, FUBP1, FUT1, FXN, FXYD7, G3BP1, G3BP2, GAB1, GABARAPL2, GABPB1, GABRA4, GADD45A, GALE, GALNT12, GAN, GAR1, GBP1, GBP2, GBP3, GBX2,
GCH1, GCKR, GDAP1L1, GDF15, GFI1, GFPT1, GFRA2, GGCX, GIT2, GJA1, GJA5, GLDC, GLO1, GLOD4, GLRB, GLRX, GLT8D2, GLTP, GMCL1, GMCL2, GMIP, GMNN, GNAI2, GNAI3, GNAS,
GNB1L, GNB2, GNB5, GNG12, GOLT1B, GON4L, GPAA1, GPALPP1, GPR132, GPR143, GPR157, GPRIN2, GPSM2, GRB14, GRB7, GRK3, GRK5, GRN, GRWD1, GSK3B, GSTA1, GSTA2, GSTA3, GSTA5, GSTM3,
GTF2A2, GTF2E2, GTF2H5, GTF3C5, GTPBP8, GTSE1, H2AJ, H2BC13, H6PD, HACD3, HADH, HAGH, HAPLN2, HARS2, HAT1, HDAC1, HDAC2, HDAC6, HDGF, HEATR1, HEMK1, HGH1, HIC1, HIF1A, HIF3A,
HIGD2A, HIGD2B, HIKESHI, HJURP, HK1, HLA-DQB1, HLA-DQB2, HLTF, HMG20B, HMGA1, HMGB2, HMGCR, HMGCS1, HMMR, HNRNPDL, HNRNPF, HOXA10, HPCAL4, HPS6, HPSE2, HS6ST1, HSD17B10, HSD17B6, HSP90AA1, HSP90AA4P,
HSPA4, HSPA8, HSPA9, HSPB3, HSPD1, HSPG2, HTATSF1, HUS1, HYAL1, HYOU1, IARS2, ICAM5, ICE2, ICMT, IDH1, IDO1, IDS, IER3, IFITM2, IFITM3, IFNAR1, IFRD2, IFT52, IFT74, IGF1R,
IGF2R, IGSF6, IKBKE, IKZF2, IKZF3, IL10RA, IL17RC, IL18R1, IL24, IL36R, IL36RN, ILK, IMP3, IMP4, IMPA2, IMPDH2, INA, INAVA, INHBB, INPP1, INSIG1, INTS12, INTS15, IPO13, IPO9,
IQCB1, IQGAP1, IRAK1, IRX4, ISG20, ITFG1, ITGA7, ITGA9, ITGAE, ITGB1, ITGB1BP1, ITGB5, ITGB7, ITM2B, ITM2C, ITPA, ITPR3, JADE2, JCHAIN, JHY, JMJD6, JUP, KALRN, KANK2, KANSL1L,
KARS1, KAT6A, KATNBL1, KAZALD1, KCNA5, KCNC4, KCNIP2, KCNJ4, KCNJ8, KCNK10, KCNMA1, KCNMB3, KDELR2, KDM4B, KDM5A, KDM6B, KEAP1, KHDC4, KHDRBS1, KIAA0319, KIF11, KIF14, KIF15, KIF16B, KIF20A,
KIF23, KIF3C, KIF4A, KIF4B, KIF5C, KITLG, KLF13, KLF3, KLHDC4, KLHL27, KLK1, KLK7, KMT2B, KPNB1, KRI1, KRIT1, KRT18, KRT33A, KRT6A, KRT6B, KRT6C, KRT7, KTN1, L3MBTL1, LAD1,
LAGE3, LAMC1, LANCL1, LAP3, LARP6, LASP1, LAX1, LBR, LCMT2, LDAH, LDB1, LDHB, LDLRAD4, LEP, LETM1, LGALS1, LGMN, LIG1, LILRA1, LILRA2, LILRA3, LILRA4, LILRA6, LILRB1, LILRB2,
LILRB5, LIMD2, LIMK1, LIN7C, LIPA, LMO1, LNPEP, LPGAT1, LRIG2, LRP10, LRP2, LRPAP1, LRRC41, LRRC59, LRRFIP2, LSM1, LSM14A, LSM2, LSM4, LSM5, LSM7, LSP1, LUC7L3, LY6G6C, LYPLA1,
LYRM4, LZTR1, MACF1, MAEA, MAG, MAGED1, MAGEL2, MAK16, MAML1, MAN1A2, MAN2A1, MAOA, MAP1B, MAP2K3, MAP2K4, MAP3K13, MAP3K4, MAP3K7, MAP4K1, MAP4K3, MAP7D3, MAPK1IP1L, MAPK6, MAPK8IP2, MAPRE3,
MARCKSL1, MAST1, MAST2, MAU2, MBNL1, MBOAT2, MBOAT7, MBTPS1, MCF2, MCM10, MCM2, MCM3, MCM5, MCM6, MCM7, MCPH1, MCUR1, MDFIC, MDH2, MDN1, ME2, MECP2, MED23, MED24, MED25,
MED4, MELK, MEST, METAP1, METTL13, MFHAS1, MFN2, MGAT3, MIEF1, MIER2, MIF, MIS18A, MKNK1, MKRN2, MKS1, MLEC, MLLT10, MLX, MLXIP, MMP2, MMP28, MNDA, MOAP1, MOCS1, MOGS,
MORF4L2, MPC1, MPZL1, MRFAP1, MRFAP1L1, MRPL11, MRPL12, MRPL13, MRPL18, MRPL19, MRPL3, MRPL33, MRPL39, MRPL42, MRPL57, MRPL9, MRPS11, MRPS12, MRPS16, MRPS2, MRPS30, MRPS33, MRPS34, MRPS35, MRPS7,
MRTFA, MSL1, MSL3, MSMO1, MSR1, MTAP, MTCH2, MTCL2, MTERF1, MTERF3, MTFR1, MTG1, MTHFD2, MTHFS, MTIF2, MTMR1, MYCBP, MYL12A, MYL12B, MYL4, MYL6, MYO10, MYO1D, NAA16, NAA50,
NAE1, NALF1, NAP1L1, NAP1L4, NAT10, NBR1, NCBP1, NCKAP1, NCOA3, NDP, NDRG4, NDUFA3, NEB, NEFM, NEK2, NELFA, NELFCD, NENF, NET1, NFASC, NFE2L2, NFKBIA, NFKBIL1, NFU1, NHERF1,
NHLRC2, NIBAN1, NID1, NID2, NINJ2, NIPA2, NIPSNAP1, NIT1, NKIRAS2, NLRP2, NLRP7, NME4, NMNAT2, NMRK1, NMT1, NNMT, NNT, NOL3, NOLC1, NOP14, NOP16, NOP56, NOSIP, NOTCH1, NOX4,
NPAT, NPDC1, NPEPL1, NPM1, NPM3, NPRL3, NQO2, NR0B2, NR2C2, NR2F2, NRAS, NRBF2, NRCAM, NRDE2, NRGN, NRIP1, NSA2, NSD2, NSD3, NSF, NT5DC2, NTAN1, NTSR2, NUCB2, NUCKS1,
NUDCD3, NUDT1, NUDT6, NUP205, NUP54, NUP62, NUP62CL, NUP85, NUP88, NUP93, NUSAP1, NVL, NXF3, NXPH4, NXT1, OARD1, ODC1, OGFRL1, OGG1, OGN, OLA1, OPA3, OPLAH, OPN3, OR10H3,
OR10H4, ORC1, OSBPL10, OSBPL2, OSBPL8, OSBPL9, OXA1L, OXLD1, OXSR1, P2RY14, P3H1, P3H3, P4HA2, PABPC4, PAF1, PAFAH1B1, PAFAH1B3, PAICS, PAK4, PAK5, PAN2, PANK3, PAPSS2, PAQR4, PARL,
PARP1, PARP2, PARP3, PARPBP, PASK, PATZ1, PAXIP1, PCBD1, PCCB, PCF11, PCGF2, PCLAF, PCLO, PCMT1, PCMTD2, PCNA, PCSK1N, PDE4A, PDE6B, PDHB, PDHX, PDIA5, PDK2, PDLIM2, PDLIM4,
PDPR, PDS5A, PDSS1, PDXDC1, PDXDC2P, PDXK, PDZD7, PEA15, PEG10, PEX10, PEX19, PEX5, PFKFB1, PFKFB2, PFKP, PFN1, PGAM1, PGAM4, PGPEP1, PGRMC1, PHB1, PHC1, PHF10, PHGDH, PHYH,
PHYHIP, PI4K2A, PIAS4, PIGA, PIGC, PIGG, PIGQ, PIGV, PIK3CG, PILRB, PIN1, PIP4K2C, PKD1, PKMYT1, PKNOX1, PKP2, PLA2G15, PLA2G4A, PLAA, PLAG1, PLCG2, PLCH2, PLEKHA5, PLEKHF1, PLEKHM1,
PLK1, PLOD1, PLOD3, PLSCR3, PLXNA1, PLXNB2, PMM1, PMM2, PMPCA, PNKP, PNP, POGLUT1, POLD2, POLD4, POLDIP2, POLE2, POLE3, POLM, POLR1C, POLR2D, POLR2I, POLR2L, POLRMT, POP4, POP5,
POU6F1, PPA1, PPA2, PPIA, PPIC, PPIE, PPIL2, PPP1CA, PPP1R12B, PPP1R3A, PPP2CB, PPP2R2A, PPP2R5A, PPP2R5D, PPP2R5E, PPP3CB, PPP4R1, PPP6R3, PPRC1, PPWD1, PRDM13, PRDM2, PRDX1, PRDX4, PRELID3A,
PREPL, PRIM1, PRKACA, PRKAG2, PRKG1, PRMT5, PRPF18, PRPF39, PRPF4, PRPS1, PRR14, PRR36, PRR7, PRRG4, PRUNE1, PRUNE2, PSD, PSEN1, PSIP1, PSMA3, PSMA7, PSMB1, PSMB3, PSMB4, PSMB5,
PSMB9, PSMD10, PSMD13, PSMD14, PSMD4, PSMD8, PSMD9, PSME1, PSME2, PSME3, PSME4, PSMF1, PSMG1, PSTPIP1, PSTPIP2, PTBP2, PTGER3, PTGES2, PTGS1, PTK2, PTPN1, PTPN12, PTPN2, PTPN4, PTPRE,
PTPRF, PTPRK, PTTG1, PTTG2, PTTG3P, PUF60, PWP1, PWP2, PXDC1, PXDN, PXMP2, PYCR1, PYCR3, PYGL, PYGM, PYHIN1, QTRT1, R3HDM1, R3HDM2, R3HDM4, RAB11B, RAB1A, RAB1B, RAB1C, RAB27B,
RAB33B, RAB4B, RAB5A, RAB6B, RAB8A, RABAC1, RABEPK, RACGAP1, RAD51, RAE1, RAI14, RALB, RALGPS2, RALY, RAN, RANBP1, RANBP10, RAPSN, RASSF8, RB1, RBBP4, RBCK1, RBM14, RBM14-RBM4, RBM15,
RBM15B, RBM3, RBM34, RBM41, RBM4B, RBMS3, RBP1, RCAN1, RCBTB1, RCN2, REEP2, RERGL, RETREG3, RFC2, RFC3, RGCC, RGS16, RHBDL1, RHEB, RHOA, RHOG, RIC3, RIMBP2, RIOX2, RLN1,
RLN2, RNASE1, RNASEH2A, RND3, RNF115, RNF167, RNF220, RNF31, RNH1, RNPEP, RNPS1, ROBO1, ROCK2, ROR1, RPA1, RPA2, RPA3, RPAP2, RPIA, RPL13, RPL15, RPL23A, RPL30, RPL35A, RPN1,
RPP30, RPP40, RPS13, RPS27A, RPS4X, RPS6, RPS6KA2, RPS6KA3, RPS6KA6, RPS8, RPSA, RPSA2, RRAGA, RRAGC, RRAS, RRM1, RRP15, RRP1B, RRP8, RSAD1, RSBN1, RSRC2, RSU1, RTCA, RTN2,
RUVBL1, RXYLT1, RYBP, S100A10, S100A11, S100A13, S100A14, S100A6, S1PR1, SACM1L, SACS, SALL2, SAV1, SAYSD1, SBSPON, SCAF8, SCAMP2, SCAND1, SCAPER, SCARB1, SCARF1, SCG2, SCGN, SCN1B, SCN4A,
SCN7A, SCO2, SCP2, SCRN1, SDC1, SDHA, SDHB, SDS, SEC11A, SEC23IP, SEC24D, SELENBP1, SELENOT, SELPLG, SEMA4C, SERBP1, SERP1, SERTAD2, SFN, SGCA, SGCD, SGF29, SGK1, SGK2, SGTA,
SH3BGR, SH3BGRL3, SH3GLB2, SH3PXD2A, SHARPIN, SHB, SHCBP1, SHMT2, SHOX2, SHQ1, SIAH1, SIAH2, SIGLEC14, SIGLEC5, SIGMAR1, SIKE1, SIN3B, SIPA1, SIRT5, SIX1, SKIC2, SKIC8, SKP1, SKP2, SLC11A2,
SLC12A6, SLC16A3, SLC16A4, SLC17A5, SLC22A17, SLC24A2, SLC25A1, SLC25A12, SLC25A13, SLC25A16, SLC25A20, SLC25A23, SLC25A4, SLC27A6, SLC28A3, SLC29A2, SLC2A14, SLC2A3, SLC2A5, SLC2A6, SLC30A9, SLC35B1, SLC35E2A, SLC35E2B, SLC35F2,
SLC37A4, SLC38A1, SLC38A10, SLC38A7, SLC43A3, SLC4A3, SLC52A1, SLC52A2, SLC67A1, SLC6A11, SLC6A8, SLC8A1, SLC9A2, SLC9A7, SLCO1C1, SLCO2A1, SLFN12, SLFN12L, SLIRP, SLPI, SMAD6, SMARCA4, SMARCA5, SMARCD1, SMARCD2,
SMARCE1, SMC4, SMCHD1, SMG6, SMIM7, SMNDC1, SMS, SNAI2, SNAPC1, SNAPC5, SNCAIP, SNF8, SNRNP25, SNRPA, SNRPD1, SNRPD2, SNRPE, SNRPF, SNRPG, SNRPGP15, SNRPN, SNURF, SNX13, SNX17, SNX3,
SNX6, SNX7, SOAT1, SORBS3, SORD, SOS1, SOS2, SOX18, SP3, SPAG7, SPATA2, SPATA20, SPCS1, SPHK2, SPI1, SPINT1, SPOCK3, SPON2, SPR, SPRY4, SPSB1, SPTLC2, SQSTM1, SRI, SRM,
SRPK3, SRPRB, SRSF3, SRSF7, SSBP1, SSNA1, SSPN, SSR1, SSR2, SSR3, SSR4, ST18, ST7, STAB1, STAMBP, STAP1, STARD5, STK16, STK25, STK3, STMN1, STOML2, STON1, STON1-GTF2A1L, STUB1,
STX4, STX6, STXBP3, SULF1, SUPT16H, SUPV3L1, SUSD4, SUSD5, SUSD6, SUZ12, SV2B, SWAP70, SYN1, SYNGR1, SYNJ2BP, SYNPO, SYPL1, SYT5, TACC1, TAF1, TAF10, TAF1A, TAF1L, TAF5, TAGLN,
TANC2, TARBP1, TARS1, TBC1D16, TBC1D4, TBC1D5, TBCB, TBK1, TBKBP1, TBL1XR1, TBP, TBX5, TBX6, TBXAS1, TCAF1, TCEA2, TCERG1, TCF7L1, TCP11L1, TCTA, TEAD3, TEFM, TELO2, TENT4A, TEP1,
TERF2IP, TESK1, TEX261, TFAP2A, TFAP2C, TFDP1, TFDP3, TFE3, TGFBRAP1, TGS1, THAP11, THAP7, THEM6, TIA1, TIMM17A, TIMM44, TIMM8B, TIMM9, TIMP1, TINAGL1, TINF2, TIPARP, TIPIN, TKT, TLCD3A,
TLE1, TM6SF1, TM9SF2, TM9SF3, TMCO1, TMED1, TMED10, TMEM109, TMEM11, TMEM147, TMEM158, TMEM161A, TMEM164, TMEM184B, TMEM204, TMEM222, TMEM35A, TMEM39B, TMEM50A, TMEM59L, TMEM97, TMX1, TNFAIP2, TNFRSF10A, TNFRSF10B,
TNFRSF10C, TNFRSF10D, TNFRSF21, TNFRSF9, TNFSF12, TNFSF12-TNFSF13, TNFSF9, TNIP1, TNKS, TNS3, TNS4, TOM1, TOMM34, TOMM70, TOP2A, TOX, TP53, TP53BP1, TP73, TPGS2, TPI1, TPM1, TPRKB, TPX2, TRAK2,
TRAM2, TRAP1, TRAPPC12, TRAPPC2L, TRAPPC3, TRAPPC4, TRAPPC9, TREM2, TREX2, TRIAP1, TRIB3, TRIM21, TRIM23, TRIM25, TRIM26, TRIM28, TRIM3, TRIM46, TRIM68, TRIM9, TRIP10, TRIP11, TRMT2B, TRRAP, TSC1,
TSGA10, TSHZ2, TSNAX, TSPAN3, TSPAN4, TSPAN5, TSPAN6, TSPYL1, TSPYL4, TSPYL6, TST, TTC1, TTK, TUBA1A, TUBB, TUBB6, TUFM, TUT7, TWF2, TXLNA, TXN, TXNDC9, TXNRD1, TYMP, TYMS,
U2AF2, UAP1, UBA52, UBAP2L, UBE2A, UBE2C, UBE2E1, UBE2G1, UBE2L3, UBE2L5, UBE2M, UBE2N, UBE2NL, UBE2S, UBE3C, UBL4A, UBOX5, UFM1, UGDH, UMPS, UNC119, UNC93A, UPF3B, UQCR10, UQCRC1,
UQCRC2, UQCRFS1, UQCRFS1P1, USO1, USP1, USP15, USP2, USP22, USP24, USP25, USP27X, USP48, USP7, USP8, UTP20, UTP6, VAPB, VAT1, VBP1, VCPIP1, VDAC1, VDAC2, VEGFA, VGLL4, VIM,
VIPAS39, VPS28, VPS35, VPS45, VPS4A, VPS53, VPS9D1, VRK1, VTI1B, WARS1, WASHC4, WASHC5, WBP4, WDR46, WDR82, WDR91, WDTC1, WHRN, WIPF2, WNT5B, XCL1, XCL2, XPC, XRCC5, YARS1,
YBX3, YEATS2, YKT6, YLPM1, YME1L1, YTHDF2, YWHAB, YWHAH, YY1AP1, ZC3H12A, ZDHHC13, ZDHHC6, ZER1, ZFP2, ZFP36, ZFP36L1, ZFR2, ZFYVE26, ZKSCAN8, ZMAT5, ZMIZ1, ZMYM3, ZMYM4, ZNF106, ZNF112,
ZNF117, ZNF124, ZNF136, ZNF174, ZNF219, ZNF235, ZNF250, ZNF276, ZNF282, ZNF335, ZNF384, ZNF395, ZNF408, ZNF451, ZNF490, ZNF580, ZNF595, ZNF654, ZNF670, ZNF708, ZNF710, ZNF711, ZNF716, ZNF718, ZNF726,
ZNF728, ZNF732, ZNF768, ZNF839, ZNF90, ZRSR2, ZRSR2P1, ZSCAN5A, ZSCAN5B, ZSCAN5C, ZSCAN5DP, ZWINT, ZXDC
